ISOORIENTIN
Homo sapiens, Probes & Drugs

Targets (4):
- FFP: biochemical pActivity 4.4
- AKR1B1 (aldo-keto reductase family 1 member B): biochemical pActivity 5.72
- L3MBTL1 (L3MBTL histone methyl-lysine binding protein 1): biochemical pActivity 4.5
- FBXO3 (F-box protein 3): biochemical pActivity 4.75
